Gene set: receptor-mediated endocytosis (GO:0006898)
Species: Caenorhabditis elegans
Database: WormEnrichr library GO Biological Process GeneRIF
Set type: genes linked to the term through PubMed papers that mention both

Genes (14):
amph-1 apl-1 cdt-2 chc-1 cnb-1 cnt-2 dab-1 eff-1 epn-1 let-23 rab-35 rme-1 spe-39 vps-45
